Arp2/3 complex binding
Aspergillus nidulans FGSC A4, Gene Ontology annotations

Binding to an Arp2/3 complex, a protein complex that contains two actin-related proteins, Arp2 and Arp3, and five novel proteins (ARPC1-5).

Identifier: GO:0071933
Parent terms: is a protein-containing complex binding
Aspect: molecular function
Evidence codes: IBA biological aspect of ancestor; IEA electronic annotation

Genes annotated directly (5):
- ANIA_00184 (GMF family protein): enables, IBA; IEA
- ANIA_03732 (DUF2013 domain-containing protein): enables, IBA
- ANIA_06341 (coronin): enables, IEA
- ANIA_11104 (WASP family protein): enables, IEA
- myoA: enables, IEA
